sequence-specific DNA binding (GO:0043565)
Caenorhabditis elegans, WormEnrichr library GO Molecular Function AutoRIF Predicted zscore

Set type: genes predicted for the term from their co-expression with genes already linked to it

Genes (200):
aat-3, aex-3, afd-1, agr-1, ajm-1, alg-1, apa-2, apl-1, arrd-4, asd-2, atf-2, atf-6, atgp-1, attf-4, B0198.3, B0250.12, bam-2, bed-2, bug-1, C02B10.3, C05A9.2, C05E11.3, C06B8.7, C16H3.3, C17H11.6,
C33D9.5, C35E7.4, cam-1, cbp-1, cdh-3, cdh-9, ced-11, ceh-20, ceh-27, ceh-6, chd-3, chd-7, chts-1, clc-6, coh-1, col-76, crb-1, cst-1, cwn-1, cwn-2, daf-19, daf-3, ddr-1, ddr-2, dep-1,
dex-1, dgn-1, din-1, dip-2, dlg-1, dpy-21, dpy-22, dsh-1, dys-1, ebax-1, efn-2, egl-30, egl-44, egl-46, eri-12, exc-7, F10G8.8, F11D5.1, F14B4.1, F20C5.6, F25F8.1, F26F12.3, F33G12.6, F38B6.6, F46H5.4,
F47G4.4, F52G3.1, F53B3.5, F54E4.3, F57A8.1, F57G12.1, faxc-1, flcn-1, fln-2, fmi-1, fmil-1, frm-2, frm-7, ftt-2, gei-4, gogo-1, gpb-1, grdn-1, hbl-1, hlb-1, hlh-30, hpk-1, hst-3.2, ifa-3, igcm-2,
igcm-3, inx-5, jac-1, jmjd-3.1, K01A2.3, K09F5.6, kal-1, kpc-1, ldb-1, let-526, lgl-1, lin-17, lin-59, lit-1, lrch-1, lron-11, mab-20, madd-2, magi-1, mec-8, mig-10, mig-15, mig-38, miz-1, myrf-2,
nab-1, ncam-1, ncx-3, nhr-25, nhr-44, nlr-1, nsy-1, nsy-4, osg-1, pag-3, pat-9, pha-4, plx-2, pros-1, ptp-1, ptp-3, ptrn-1, pxd-1, R03H10.2, rga-2, rho-1, rig-1, rsf-1, sax-3, scd-1,
sdn-1, set-19, shn-1, slo-1, sma-9, smp-1, somi-1, spc-1, sup-12, sup-26, sup-37, syd-1, syd-2, syd-9, syg-1, syg-2, T09B4.5, T19C4.1, T28D6.4, tag-278, ten-1, tlp-1, toca-1, toe-4, tsp-17,
ttx-1, ttyh-1, unc-115, unc-44, unc-5, unc-53, unc-6, unc-70, unc-73, unc-83, vab-15, vab-3, W03G11.4, W06H8.6, Y39G10AR.11, Y43F8C.3, Y64G10A.7, Y67D8C.9, Y75B8A.6, zag-1, zfh-2, zfp-1, zig-10, ZK287.1, zoo-1
